Organism: Xenopus laevis
Source: Gene Ontology annotations
Aspect: biological process
Evidence codes: IEA electronic annotation; ISO sequence orthology; ISS sequence or structural similarity

Genes annotated directly (4):
- lamtor1.S: acts upstream of or within, IEA; ISS
- rab7a.L (RAB7A, member RAS oncogene family L homeolog): acts upstream of or within, ISO PMID:19754445 | involved in, ISO (has input late endosome) PMID:19754445
- snx33.S (sorting nexin 33 S homeolog): acts upstream of or within, ISS
- washc1.L (WASH complex subunit 1 L homeolog): acts upstream of or within, ISS

Genes annotated directly: acts upstream of or within, IEA (4):
- ap5b1.L (adaptor related protein complex 5 subunit beta 1 L homeolog)
- snx27.L (sorting nexin family member 27 L homeolog)
- snx27.S (sorting nexin family member 27 S homeolog)
- vti1a.S

Further genes annotated to more specific terms (34):
vps28.S, hook2.L, vps35.S, vps53.S, vps35.L, pheta2.S, vps51.L, vps54.L, aktip.L, hook3.S, vps51.S, tbc1d23.S, vps35l.S, golt1b.S, snx8.L, tbc1d23.L, eipr1.L, vps36.L, vps29.S, pheta2.L, vps50.L, XB5957062.L, rab14.S, becn1.L, snx16.S,
vcp.S, aktip.S, bltp3b.L, pheta1.L, snx16.L, dennd1a.S, vta1.S, vta1.L, vps53.L

GO term: endosomal transport
The directed movement of substances mediated by an endosome, a membrane-bounded organelle that carries materials enclosed in the lumen or located in the endosomal membrane.
Identifier: GO:0016197
Synonyms: endosome localisation
Parent terms: is a vesicle-mediated transport; is a intracellular transport
Child terms with annotated genes: endocytic recycling (9); endosome transport via multivesicular body sorting pathway (5); retrograde transport, endosome to Golgi (18); vesicle-mediated transport between endosomal compartments (7)
